IRS-related events triggered by IGF1R
Homo sapiens, Harmonizome dataset Reactome Pathways 2014

Link: http://www.reactome.org/PathwayBrowser/#/R-HSA-2428928
Set type: pathway

Genes (89):
KLB, FGF19, TLR9, RPS6KB1, MTOR, PRKAB1, SOS1, PRKAB2, STK11, FGF2, STRADA, PIK3R4, GAB1, PRKAG2, PRKAA2, TSC1, PRKAG3, FGF18, FGFR1, CDK1, MAPK3, PIK3C3, PPM1A, MAPK1, FGF4,
TYK2, TRIB3, FGF3, RAF1, IL6R, RPS6, TSC2, GRB2, FGF7, IGF1R, FGF22, RHEB, EIF4EBP1, IGF2, RPTOR, PDE3B, FGF23, YWHAB, MLST8, NRAS, FGF16, FGF9, IRS1, FGF8, PIK3CA,
MAP2K1, PRKAA1, FGF1, FGF5, FGF17, DOK1, FRS2, EEF2K, IRS4, STRADB, IL6, MAP2K2, EIF4G1, FGFR3, JAK2, AKT2, IRS2, CAB39, JAK1, FGF10, HRAS, PIK3R1, CAB39L, FGFR2, THEM4,
EIF4E, PIK3CB, IGF1, PRKAG1, FGFR4, PTPN11, EIF4B, PDPK1, FGF6, KL, FGF20, PIK3R2, IL6ST, KRAS
